MutSalpha complex binding
Saccharomyces cerevisiae S288C, Gene Ontology annotations

Binding to a MutSalpha mismatch repair complex.

Identifier: GO:0032407
Parent terms: is a mismatch repair complex binding
Aspect: molecular function
Evidence codes: IDA direct assay

Genes annotated directly (1):
- NHP6A (high-mobility group nucleosome-binding protein): enables, IDA PMID:19843605
